Organism: Homo sapiens
Source: Alliance of Genome Resources disease annotations
Evidence codes: IAGP association of genotype and phenotype; IEA electronic annotation

Associated genes (4):
- DNM2 (dynamin 2): implicated via orthology, IEA based on Dnm2 (Mmu)
- MX1 (MX dynamin like GTPase 1): implicated via orthology, IEA based on VPS1 (Sce)
- MX2 (MX dynamin like GTPase 2): implicated via orthology, IEA based on VPS1 (Sce)
- TMPRSS6 (transmembrane serine protease 6): implicated, IAGP

Further genes annotated to more specific terms (67):
- GATA1 (GATA binding protein 1)
- TF (transferrin)
- ATRX (ATRX chromatin remodeler)
- HAMP (hepcidin antimicrobial peptide)
- KLF1 (KLF transcription factor 1)
- IREB2 (iron responsive element binding protein 2)
- HBG1 (hemoglobin subunit gamma 1)
- ITGA2 (integrin subunit alpha 2)
- LBR (lamin B receptor)
- APOB (apolipoprotein B)
- PPP1R15A (protein phosphatase 1 regulatory subunit 15A)
- GLRX5 (glutaredoxin 5)
- COL1A1 (collagen type I alpha 1 chain)
- IGFBP3 (insulin like growth factor binding protein 3)
- ABCB7 (ATP binding cassette subfamily B member 7)
- HBG2 (hemoglobin subunit gamma 2)
- IL1B (interleukin 1 beta)
- MDFIC (MyoD family inhibitor domain containing)
- HBA2 (hemoglobin subunit alpha 2)
- SFTPA1 (surfactant protein A1)
- HBA1 (hemoglobin subunit alpha 1)
- HSCB (HscB mitochondrial iron-sulfur cluster cochaperone)
- FCGR2A (Fc gamma receptor IIa)
- MB (myoglobin)
- HBB (hemoglobin subunit beta)
- TERT (telomerase reverse transcriptase)
- ALB (albumin)
- HLA-DQB1 (major histocompatibility complex, class II, DQ beta 1)
- ALAS2 (5'-aminolevulinate synthase 2)
- IL1A (interleukin 1 alpha)
- CST3 (cystatin C)
- SLC11A2 (solute carrier family 11 member 2)
- KAT5 (lysine acetyltransferase 5)
- HBD (hemoglobin subunit delta)
- C1QA (complement C1q A chain)
- PUS1 (pseudouridine synthase 1)
- CFB (complement factor B)
- SLC4A1 (solute carrier family 4 member 1 (Diego blood group))
- TNF (tumor necrosis factor)
- APOE (apolipoprotein E)
- CALR (calreticulin)
- GH1 (growth hormone 1)
- APP (amyloid beta precursor protein)
- YARS2 (tyrosyl-tRNA synthetase 2)
- IL6 (interleukin 6)
- PIEZO1 (piezo type mechanosensitive ion channel component 1 (Er blood group))
- TRNT1 (tRNA nucleotidyl transferase 1)
- PON1 (paraoxonase 1)
- BCL11A (BCL11 transcription factor A)
- TFRC (transferrin receptor)
- SLC11A1 (solute carrier family 11 member 1)
- EPHB4 (EPH receptor B4)
- CRP (C-reactive protein)
- GSTT1 (glutathione S-transferase theta 1)
- HFE (homeostatic iron regulator)
- INS (insulin)
- ATP7A (ATPase copper transporting alpha)
- HP (haptoglobin)
- LARS2 (leucyl-tRNA synthetase 2, mitochondrial)
- GSR (glutathione-disulfide reductase)
- SLC25A38 (solute carrier family 25 member 38)
- FN1 (fibronectin 1)
- HBS1L (HBS1 like translational GTPase)
- HSPA9 (heat shock protein family A (Hsp70) member 9)
- GPX1 (glutathione peroxidase 1)
- GSTM1 (glutathione S-transferase mu 1)
- SLC40A1 (solute carrier family 40 member 1)

Disease: microcytic anemia
An anemia that is characterized by a low normal mean corpuscular volume (MCV) (less than 80 fL) and is defined by the presence of small, often hypochromic, red blood cells in a peripheral blood smear.
Identifier: DOID:11252
Synonyms: Anemia, Hypochromic Microcytic, with Defect in Iron Metabolism; IRIDA; Iron-Handling Disorder, Hereditary; Iron-Refractory Iron Deficiency Anemia; Pseudo-Iron-Deficiency Anemia; TMPRSS6-RELATED CONDITION
Parent terms: is a anemia
Child terms with annotated genes: hypochromic microcytic anemia (25); thalassemia (39); hemolytic disease of the fetus (5); sideroblastic anemia (11)
